Organism: Homo sapiens
Source: ChEA3 tissue library, lymphatic
Content: genes co-expressed with the factor in samples of this tissue

Co-expressed genes (300):
EPHB2, SLC35E4, PSMD4P1, PODXL, PLXNA2, PRSS23, TNFSF18, PDPN, ARHGEF28, EHD4, PVR, TXNRD1, ROBO4, COL13A1, CACNG6, ANO4, KCTD8, PDGFB, ESM1, ESX1, DKK1, PTX3, GAL, RAI14, APLP2,
RGS4, HSPG2, NT5E, LRRC8A, PEAR1, MMP1, RAB3B, ENKUR, RPSAP52, FKBP1A, SCN5A, APLN, AJUBA, CLEC14A, CD59, ANKRD33, CDH5, MARCHF4, GBX2, MEX3D, ANKRD1, SH2D5, NYAP1, FRMD6, HTR1D,
PGF, RGS20, FJX1, CD109, MYOF, POLR3G, LRRC38, CLDN11, MYCT1, MCAM, GCLM, KISS1, TFPI2, BNC1, DKK3, DDAH1, IGKV1OR-2, PXDN, HOXD1, SLC7A11, FLNB, AFAP1, PROCR, PCDHGA11, LAMA4,
BMAL2, CCIN, TCF15, VIM, ARSJ, CRIM1, HOXB8, GBE1, BCAR1, ARHGAP22, THBS1, ZNF185, TUBB6, PTPN14, SLC12A2, JCAD, ITGA2, PCDHGB4, IFNWP19, PAQR3, S100A16, PALM2AKAP2, RP11-115L11.1, NRARP, NES,
AKAP12, ECE1, ANXA2, NID2, ESAM, ENG, ADGRL4, ACVRL1, ZNRF2P1, EFEMP1, RP11-443P15.2, GNG11, PLCB3, CTNNA1, TBX1, GNG12, LIMS1, APP, CLIC4, CCDC188, FSCN1, DOCK4, FAM171A1, NRP2, RAC3,
DNASE1L1, TGM2, NOVA2, ZNF697, CCBE1, MCFD2, TIPE3, PNMA2, PFKP, MSANTD3, KIF3C, NHSL1, MICAL2, MYLK2, RP11-989E6.13, RP11-350D23.4, F2RL1, GPR143, ADORA2B, HTR1B, TRAM2, HOXA2, ALPK3, SPOCD1, FKBP1C,
SMURF2, TSPAN15, BOK, MRGPRX3, KRT8P18, HMGA1, DPYSL4, MYEOV, EHD2, E2F7, SQLE, TMEM158, RP11-578F21.10, SNX18P5, COL8A1, CTD-2372A4.1, SEMA6B, GIPC1, TM4SF1, PRXL2A, GREB1L, NQO1, MARCKS, TNPO1, PTPRF,
DPY19L1, EPHA2, CDC42BPA, MATN3, BCAR3, PCDHGB5, ZDHHC13, BMP6, ANKRD63, ABCA3, SH3GL1, CTNND1, ADAMTS7, NKAPL, OXCT2P1, FAM43A, STK32B, SLC7A14, ICMT, SSR3, CYP51A1, ASAP2, FGD5P1, C8orf48, PECAM1,
HSPD1P16, PLK2, BCAT1, EI24, AFAP1L1, RBMS2, BTBD10, PPFIBP1, ANO10, GNA11, WBP1LP2, TM4SF18, CTC-550B14.1, UCHL1, HSD3BP5, SASH1, FBLIM1, THSD4, MYO1C, ITGA6, STC2, POPDC3, ERCC2, RP11-322E11.6, NMT2,
UBTD1, CAV1, PSG4, ANXA2P1, JAG1, GPR161, YES1, SYNJ2, RRAS2, PPM1F, CAVIN1, MMRN2, CTD-2135J3.4, PAWR, RP11-564P9.1, C19orf81, MEIOB, CYP4F60P, AK5, IPO7, P4HA3, NLN, VAT1, ARHGAP29, C6orf141,
ADRB1, LRRC71, SLC6A15, SQSTM1, PPP1R13L, PDP1, NTSR1, TXNDC5, ASAP1, RTN4, IFNE, AADACP1, PCDH1, MARCHF3, SLC5A4, ULBP3, HOXA11, ANKRD13B, CCN2, ANGPT2, FADS1, WNK4, CCND1, POPDC1, LAMB1,
GLCE, SHB, PAFAH1B2, TIE1, STEAP1B, AWAT2, QSOX1, CDK17, ADGRF5, BACE2, ABL2, KIFBP, ATF6, CD9, EDN1, CEP55, EN2, CCNYL1, P3H4, NECTIN3, ZFP64, ANLN, CDH13, IGSF23, RALA

Transcription factor: HES2 (hes family bHLH transcription factor 2)
